GO term: (S)-2-hydroxyglutarate dehydrogenase activity
Species: Homo sapiens
Database: Gene Ontology annotations
Description: Catalysis of the reaction: (S)-2-hydroxyglutarate + acceptor = 2-oxoglutarate + reduced acceptor.
Identifier: GO:0047545
Parent terms: is a oxidoreductase activity, acting on CH-OH group of donors
Aspect: molecular function
Evidence codes: EXP inferred from experiment; IBA biological aspect of ancestor; IDA direct assay; IEA electronic annotation

Genes annotated directly (2):
- L2HGDH (L-2-hydroxyglutarate dehydrogenase): enables, EXP PMID:16005139; IDA (occurs in mitochondrion) PMID:16005139; IEA; IBA
- MDH1 (malate dehydrogenase 1): enables, IEA
